microRNA set: LRRC55
Species: Homo sapiens
Database: miEAA, miRTarBase mature

microRNAs (69):
hsa-miR-129-5p, hsa-miR-1290, hsa-miR-190a-3p, hsa-miR-204-5p, hsa-miR-211-5p, hsa-miR-2682-3p, hsa-miR-3152-5p, hsa-miR-3680-3p, hsa-miR-4275, hsa-miR-4470, hsa-miR-450b-3p, hsa-miR-450b-5p, hsa-miR-4714-3p, hsa-miR-4755-5p, hsa-miR-4774-3p, hsa-miR-5003-3p, hsa-miR-5006-3p, hsa-miR-500a-3p, hsa-miR-5011-5p, hsa-miR-507, hsa-miR-5089-5p, hsa-miR-5197-5p, hsa-miR-521, hsa-miR-548a-5p, hsa-miR-548ab,
hsa-miR-548ac, hsa-miR-548ad-5p, hsa-miR-548ae-5p, hsa-miR-548aj-5p, hsa-miR-548ak, hsa-miR-548am-5p, hsa-miR-548ap-5p, hsa-miR-548aq-5p, hsa-miR-548ar-5p, hsa-miR-548as-5p, hsa-miR-548at-3p, hsa-miR-548au-5p, hsa-miR-548ay-3p, hsa-miR-548ay-5p, hsa-miR-548b-5p, hsa-miR-548bb-3p, hsa-miR-548bb-5p, hsa-miR-548c-5p, hsa-miR-548d-3p, hsa-miR-548d-5p, hsa-miR-548f-5p, hsa-miR-548g-5p, hsa-miR-548h-3p, hsa-miR-548h-5p, hsa-miR-548i,
hsa-miR-548j-5p, hsa-miR-548n, hsa-miR-548o-5p, hsa-miR-548w, hsa-miR-548x-5p, hsa-miR-548y, hsa-miR-548z, hsa-miR-557, hsa-miR-559, hsa-miR-623, hsa-miR-6513-5p, hsa-miR-6728-5p, hsa-miR-6781-3p, hsa-miR-6786-3p, hsa-miR-6832-3p, hsa-miR-6836-3p, hsa-miR-6885-3p, hsa-miR-767-5p, hsa-miR-769-3p
